Organism: Bos taurus
Source: Gene Ontology annotations
Aspect: molecular function
Evidence codes: IBA biological aspect of ancestor; IEA electronic annotation

Genes annotated directly: enables, IEA (4):
- HSD17B4 (hydroxysteroid 17-beta dehydrogenase 4)
- HTD2
- EHHADH (enoyl-CoA hydratase and 3-hydroxyacyl CoA dehydrogenase)
- ECHS1 (enoyl-CoA hydratase, short chain 1)

Genes annotated directly: enables, IBA (4):
- HACD4
- HACD3
- HACD1
- HACD2

GO term: 3-hydroxyacyl-CoA dehydratase activity
Catalysis of the reaction: a 3-hydroxy-fatty acyl-CoA = a (2E)-enoyl-CoA + H2O.
Identifier: GO:0018812
Parent terms: is a enoyl-CoA hydratase activity
Child terms with annotated genes: (2E)-enoyl-CoA hydratase activity (5); (2E)-butenoyl-CoA hydratase activity (1)
